syndromic X-linked intellectual disability Najm type
Caenorhabditis elegans, Alliance of Genome Resources disease annotations

A syndromic X-linked intellectual disability characterized by severe intellectual disability, microcephaly with pontine and cerebellar hypoplasia that has material basis in heterozygous mutation or deletion in the CASK gene on chromosome Xp11.

Identifier: DOID:0060807
Synonyms: intellectual developmental disorder and microcephaly with pontine and cerebellar hypoplasia; Mental Retardation and Microcephaly with Pontine and Cerebellar Hypoplasia; MICPCH; MICPCH syndrome; MRXSNA; syndromic X-linked mental retardation, Najm type
Parent terms: is a syndromic X-linked intellectual disability; is a microcephaly
Evidence codes: IEA electronic annotation

Associated genes (4):
- kin-19 (Casein kinase I isoform alpha): implicated via orthology, IEA based on HRR25 (Sce)
- kin-20 (Casein kinase I isoform delta): implicated via orthology, IEA based on HRR25 (Sce)
- lin-2 (Protein lin-2): implicated via orthology, IEA based on CASK (Hsa)
- rpl-10L (Large ribosomal subunit protein uL16): implicated via orthology, IEA based on RPL10 (Sce)
